Organism: Homo sapiens
Source: Enrichr library ARCHS4 IDG Coexp
Set type: genes whose expression correlates most with the named gene across public RNA-seq samples
Resource: http://amp.pharm.mssm.edu/archs4

Genes (299):
TMC8, FCRL1, TTC21A, CYTIP, HLA-DPA1, ITSN2, ARRDC2, WDTC1, ZBTB7B, S1PR4, EHD1, DOCK2, STXBP2, CD53, ICOSLG, LRCH4, NFKBIE, ALOX5, ICAM3, CYTH4, GNAI2, STAT6, SUN2, LENG8, CD6,
TMC6, LY75, JAK3, XXBAC-BPG246D15.9, JADE2, ARHGAP30, DOCK8, SEPTIN1, RHBDF2, FNBP1, ARHGAP4, MKNK2, DEF6, DNM2, NBEAL2, HCLS1, STK10, TEP1, RPS6KA1, SYTL1, EML3, TYK2, MLLT6, CYBA, CARMIL2,
NCF1, TMEM259, KLF13, AKNA, ARHGAP27, ZNF316, ADGRE5, CSK, RGS14, IL21R, ZMIZ2, ANKRD13D, SHKBP1, PARVG, CCDC69, CYBC1, RFTN1, PTK2B, BIRC3, CCDC88C, TEPSIN, PARP10, ATP2A3, SAP25, FBRS,
PPM1M, NLRC5, UBALD2, PBXIP1, GRB2, ARHGAP45, RASAL3, TAGAP, AKAP17A, RNF166, RELT, CORO1A, CFP, RARA, LSP1, ADCY7, ZDHHC18, MOB3A, BAZ2A, SF1, DENND4B, RAC2, RIN3, FGD3, KLF2,
CD37, PACS1, IRF3, SH3BP1, GRK2, BCL3, IRF9, BTLA, CORO7, TRAPPC14, SETD1B, LY9, SP140, PPP1R9B, HLA-B, PPP6R1, TRAF1, RCSD1, SASH3, MYO1F, ACAP1, COTL1, IGHD, HLA-C, GPSM3,
ZNF646, PSTPIP1, BTN3A3, CCDC88B, WDR81, CIC, ZNF318, DBNL, MS4A1, PLEKHM1P1, ARRB2, KDM2A, CIITA, FGD2, LILRB1, HLA-DMB, CH507-9B2.1, VASP, ITGB2, RASGRP2, LCP1, TNFAIP3, PAX5, CDC42SE1, ZAP70,
FCGR2C, MYO9B, CSNK1G2, ANXA11, IRF1, FCGR2B, ARHGEF18, IGHM, MED25, RUNX3, PLEKHA2, SBNO2, RELA, SIPA1, OGFR, CD22, PPP1R12C, ETS1, CRTC2, ITGAL, RELB, TGFB1, ANAPC2, TFEB, SPI1,
NFKB2, INPP5D, WAS, SEPTIN9, REXO1, CD48, EHBP1L1, DENND1C, TRABD, NFATC1, NCKAP1L, FAM53B, SLC12A9, PLCB2, MYO1G, BLK, PITPNM1, HDAC10, LAPTM5, IL4R, NOD2, SMAP2, LGALS9, NLRP1, RAB43,
TAPBP, HLA-DQB1, RIPOR2, PRKCD, CNR2, CD19, EFHD2, ITGAX, ARHGEF1, IRF5, ZNF865, MPEG1, WIPF1, HLA-DOB, GRK6, RP11-564A8.8, TRAPPC10, P2RY8, PGGHG, STK40, HLA-A, GPR55, GRAP, RAPGEF1, FAM78A,
CD79A, PRMT2IP, EVL, MICAL1, NCF1C, FGR, TTC7A, APBB1IP, ARHGAP9, PPP1R18, ZNF276, HLA-DOA, TRAF3, WDFY4, GAK, NOP53, IRF4, P2RY10, NLRC3, SH3BP2, PRKD2, TNFRSF1B, PIK3R5, LRRC25, CD5,
MYBL1, CLEC17A, SEMA4D, TLR7, FCER2, BTG1, PIK3CD, THEMIS2, TBC1D10C, CD74, IL10RA, CLASRP, TNIP1, IKZF1, CARD11, TCIRG1, TNFRSF14, PTPRCAP, ZBTB32, FMNL1, DOK3, KIAA0040, HVCN1, ADAM8, KDM6B,
IKZF3, BANK1, ARAP1, CYTH1, PSD4, ABCA7, GGA3, LYN, RNPEPL1, DXO, GMIP, RASSF5, HLA-DRB1, HLA-E, IL16, TRMT1, MED15, KMT2B, TAP1, LIMD2, ANKRD33B, TAP2, FCMR, MAP3K11

Gene set: MAP3K14 IDG kinase ARCHS4 coexpression
